Organism: Homo sapiens
Source: Harmonizome dataset InterPro Predicted Protein Domain Annotations
Set type: protein domain
Association: protein-protein domain associations by sequence similarity to domain signatures
Measurement: association by computational motif search

Genes (11):
- EPHA3 (EPH receptor A3)
- EPHA7 (EPH receptor A7)
- EPHB2 (EPH receptor B2)
- EPHB3 (EPH receptor B3)
- EPHB4 (EPH receptor B4)
- EPHB6 (EPH receptor B6)
- SCUBE1 (signal peptide, CUB domain and EGF like domain containing 1)
- SCUBE2 (signal peptide, CUB domain and EGF like domain containing 2)
- SCUBE3 (signal peptide, CUB domain and EGF like domain containing 3)
- SVEP1 (sushi, von Willebrand factor type A, EGF and pentraxin domain containing 1)
- TG (thyroglobulin)

Gene set: Tyrosine-protein kinase ephrin type A/B receptor-like
Link: https://www.ebi.ac.uk/interpro/entry/IPR011641
